Set: bundle sheath cell
Species: Homo sapiens
Database: Harmonizome dataset TISSUES Text-mining Tissue Protein Expression Evidence Scores
Description: Cells surrounding the vascular bundle in C4 plants. (BRENDA Tissue and Enzyme Source Ontology, BTO_0000309)
Set type: tissue
Association: protein-tissue associations from automated text-mining of biomedical literature
Measurement: association by text-mining

Genes (69):
PCK2, PCK1, GLDC, GPR152, ME1, MDH2, MDH1, PAPSS1, PGP, PFDN2, ME2, ME3, GUSB, TRMT1, AMT, GLUL, NETO2, EIF3E, PAPSS2, SLC25A16, ALLC, UGP2, DECR1, SLK, SLC30A1,
FBP1, SLC30A5, PYGB, PYGL, PYGM, RPL29, HTATIP2, LSM4, HAO2, HAO1, RPIA, GLUD2, CTSA, GSR, FH, ACACB, BAK1, GLUD1, ACO1, GOT1, SLC25A20, TAF8, GOT2, SHMT2, CAT,
PGD, ASNS, DAND5, ACACA, MGAM, TMPRSS15, SHMT1, HMBS, OGDH, PNMA2, TBP, ACO2, GRN, IVD, TGM1, KMT2A, YY1, PC, GAPDH
